GO term: striated muscle cell differentiation
Species: Rattus norvegicus
Database: Gene Ontology annotations
Description: The process in which a relatively unspecialized cell acquires specialized features of a striated muscle cell; striated muscle fibers are divided by transverse bands into striations, and cardiac and voluntary muscle are types of striated muscle.
Identifier: GO:0051146
Parent terms: is a muscle cell differentiation
Child terms with annotated genes: myotube differentiation (87); striated muscle cell development (171); cardiac muscle cell differentiation (130)
Aspect: biological process
Evidence codes: IBA biological aspect of ancestor; IEP expression pattern; IMP mutant phenotype; ISO sequence orthology; ISS sequence or structural similarity

Genes annotated directly (8):
- Popdc1 (popeye domain cAMP effector 1): involved in, IBA
- Myod1 (myogenic differentiation 1): acts upstream of or within, ISO | involved in, ISS PMID:17028574
- Casp7 (caspase 7): involved in, IEP PMID:28899909
- Popdc3 (popeye domain cAMP effector 3): involved in, IBA
- Mtln (mitoregulin): involved in, ISO
- Mtpn (myotrophin): involved in, IEP PMID:12467730
- Casp3 (caspase 3): involved in, IEP PMID:28899909
- Chuk (component of inhibitor of nuclear factor kappa B kinase complex): involved in, IMP PMID:11279241

Genes annotated directly: acts upstream of or within, ISO (13):
- Akt1 (AKT serine/threonine kinase 1)
- Bnip2 (BCL2 interacting protein 2)
- Cdh2 (cadherin 2)
- Cdon (cell adhesion associated, oncogene regulated)
- Fkrp (fukutin related protein)
- Igf2 (insulin-like growth factor 2)
- Igfbp5 (insulin-like growth factor binding protein 5)
- Kras (KRAS proto-oncogene, GTPase)
- Mapk14 (mitogen activated protein kinase 14)
- Pmp22 (peripheral myelin protein 22)
- Rb1 (RB transcriptional corepressor 1)
- Shh (sonic hedgehog signaling molecule)
- Spag9 (sperm associated antigen 9)

Further genes annotated to more specific terms (246):
Abcb1a, Abcc2, Abcg2, Acadm, Acta1, Actc1, Actg1, Actg1l1, Actn2, Acvr1, Adamts15, Adamts5, Adgrb3, Adprhl1, Adra1a, Adra1b, Agt, Agtr2, Akap13, Alpk2, Alpk3, Ang2, Arid1a, Ark2n, Arrdc2,
Asb2, Atg5, Atg7, Avpr1a, B4galnt2, Barx2, Bcl9, Bin3, Bmp10, Bmp2, Bmp4, Bmpr1a, C16h10orf71, Cacna1s, Cacybp, Calr, Camk2d, Capn2, Capn3, Carmn, Casp1, Casq1, Casq2, Cast, Cav2,
Cav3, Cby1, Ccnb1, Cd81, Cd9, Cdk1, Cfl2, Cflar, Cntnap1, Cntnap2, Col6a1, Cripto, Csrp1, Csrp2, Csrp3, Ctcf, Cxadr, Dcaf8, Dicer1, Dmd, Dner, Dock2, Dock5, Dyrk1b, Ervfrd-1,
Fer1l5, Fhl2, Fhod3, Fktn, Flii, Flnc, Foxp1, Gata4, Gata6, Gpx1, Greb1l, Grem1, Gsk3b, Hacd1, Hdac2, Hey2, Hnrnpu, Homer1, Ifitm3, Ift20, Ift88, Igf1, Igfn1, Ins2, Irx3,
Isl1, Itgb1, Kcnj8, Kdm6b, Kel, Klf5, Klhl40, Klhl41, Krt19, Krt8, Large1, Ldb3, Lmna, Lmod1, Lmod2, Lmod3, Lrrc10, Maml1, Map2k4, Mef2c, Meis1, Mesp1, Met, Mir195, Mir199a2,
Mir208a, Mir21, Mir214, Mir23a, Mir23b, Mir24-1, Mir24-2, Mtor, Mybpc1, Mybpc2, Mybpc3, Mybph, Myef2, Myh10, Myh11, Myh6, Myh9, Myl2, Myl9, Mylk3, Mylk4, Mymk, Mymx, Myo18b, Myocd,
Myog, Myom1, Myom2, Myom3, Myorg, Myoz1, Myoz2, Mypn, Naglu, Nebl, Neo1, Neurl2, Nfatc2, Nfatc3, Nkx2-5, Nkx2-6, Nox4, Nphs1, Nppa, Nppb, Nrap, Nrg1, P2rx2, Pdgfra, Pdgfrb,
Pdlim5, Pgm5, Pitx2, Plec, Plekho1, Popdc2, Ppif, Ppp3ca, Ppp3cb, Prickle1, Prkar1a, Prkg1, Prox1, Ptgfrn, Rara, Rarb, Rcan1, RGD1565323, Rxra, Rxrb, Ryr1, Sdc1, Selenon, Sgcb, Sgcd,
Shox2, Sik1, Sirt6, Six4, Ski, Slc8a1, Slc9a1, Smo, Smyd3, Sorbs2, Sort1, Sox6, Speg, Spg11, Srf, Stac3, Stim1, Syne1, Synpo2l, Tanc1, Tbx18, Tbx3, Tbx5, Tcap, Timm44,
Tmem182, Tmod1, Tmod2, Tmod4, Tnnt1, Tnnt2, Tnnt3, Tpm1, Trdn, Trim63, Tsc1, Ttn, Vegfa, Wdr1, Wnt1, Wnt10b, Wnt3a, Wt1, Xirp1, Xk, Zmpste24
